Deiters’ cell, Cochlea
Mus musculus, CellMarker 2.0

Cell Ontology: CL:0000635
Papers: Insights into the Biology of Hearing and Deafness Revealed by Single-Cell RNA Sequencing. Cell reports 2019 (PMID 30865901)
Tissue: Cochlea
Condition: normal

Marker genes (2):
- Ceacam16 (CEA cell adhesion molecule 16): experiment (PMID 30865901)
- Bace2 (beta-site APP-cleaving enzyme 2): experiment (PMID 30865901)
